PMC3248149__F3
Homo sapiens, Harmonizome dataset PFOCR Pathway Figure Associations 2023

Insights into 4E-BP1 and p53 mediated regulation of accelerated cell senescence (Pathway Figure Optical Character Recognition, )

Study: PMC3248149
Link: https://pfocr.wikipathways.org/figures/PMC3248149__F3.html
Set type: pathway

Genes (8):
- EIF4E (eukaryotic translation initiation factor 4E)
- GAS2 (growth arrest specific 2)
- MDM2 (MDM2 proto-oncogene)
- PTEN (phosphatase and tensin homolog)
- RHEB (Ras homolog, mTORC1 binding)
- RPS6 (ribosomal protein S6)
- TSC1 (TSC complex subunit 1)
- TSC2 (TSC complex subunit 2)
